Relations of Homo sapiens CADM1 in curated interaction databases, through Pathway Commons

CADM1 interacts with ACE2 (BioGRID) [PMID 37499664]; AHCY (IntAct) [PMID 28877994]; ARF6 (BioGRID) [PMID 34079125]; ATF7IP (BIND/IntAct/HPRD) [PMID 15231748]; CASK (HPRD) [PMID 12202822]; CNBP (BioGRID) [PMID 26344197]; CRTAM (IntAct/DIP) [PMID 23871486]; CTDSPL (IntAct/BioGRID) [PMID 27880917]; CTTN (IntAct) [PMID 28877994]; DNAJC5 (IntAct/BioGRID) [PMID 29997244]; EPB41L3 (IntAct/BioGRID/HPRD) [PMID 12234973, 24366813]; GSK3B (IntAct/BioGRID) [PMID 29568061]; HRAS (IntAct/BioGRID) [PMID 30194290]; HSPA1A (BioGRID) [PMID 32687490]; HSPA1B (BioGRID) [PMID 32687490]; HSPA7 (BioGRID) [PMID 32687490]; ITGB4 (IntAct) [PMID 21880726]; KRAS (IntAct/BioGRID) [PMID 30194290, 30639242, 34079125]; LGALS3 (BioGRID) [PMID 24755837]; LIN7A (IntAct/BioGRID) [PMID 24366813]; MAPT (IntAct) [PMID 35063084]; MPP3 (BioGRID/HPRD) [PMID 13679854]; NAPA (IntAct) [PMID 28877994]; NAPG (IntAct) [PMID 28877994]; NR3C1 (BioGRID) [PMID 31182584].
CADM1 interacts with NRAS (IntAct) [PMID 30194290]; PHGDH (IntAct) [PMID 28877994]; PLEKHA7 (IntAct) [PMID 28877994]; PSMA6 (IntAct/BioGRID) [PMID 25416956]; PTPN4 (IntAct/BioGRID) [PMID 27880917, 28330616]; RIPK4 (IntAct/BioGRID) [PMID 32707033]; RNF4 (BioGRID) [PMID 29180619]; RPN1 (IntAct) [PMID 28877994]; RPN2 (BioGRID) [PMID 36168628]; RPRD1B (IntAct) [PMID 28877994]; RPS15 (BioGRID) [PMID 26344197]; RPSA (IntAct) [PMID 28877994]; RRBP1 (IntAct) [PMID 28877994]; RSPH1 (IntAct) [PMID 35914814]; RSPRY1 (IntAct) [PMID 28877994]; SAFB (IntAct) [PMID 28877994]; SDC4 (IntAct) [PMID 28877994]; SDCBP (HPRD) [PMID 12202822]; SEC13 (IntAct) [PMID 28877994]; SEC23A (IntAct) [PMID 28877994]; SEC23B (IntAct) [PMID 28877994]; SEC24C (IntAct) [PMID 28877994]; SEH1L (IntAct) [PMID 28877994]; SEMA7A (IntAct) [PMID 28877994]; SEPHS1 (IntAct) [PMID 28877994].
CADM1 interacts with SEPTIN2 (IntAct) [PMID 28877994]; SEPTIN7 (IntAct) [PMID 28877994]; SERPINH1 (IntAct) [PMID 28877994]; SET (IntAct) [PMID 28877994]; SETD1A (IntAct) [PMID 28877994]; SF1 (IntAct) [PMID 28877994]; SFPQ (IntAct) [PMID 28877994]; SGF29 (IntAct) [PMID 28877994]; SGTA (IntAct) [PMID 28877994]; SH3GL1 (IntAct) [PMID 28877994]; SH3KBP1 (IntAct) [PMID 28877994]; SHKBP1 (IntAct) [PMID 28877994]; SIPA1L3 (IntAct) [PMID 28877994]; SLBP (IntAct) [PMID 28877994]; SMN1 (IntAct) [PMID 28877994]; SMN2 (IntAct) [PMID 28877994]; SMTN (IntAct) [PMID 28877994]; SNRNP70 (IntAct) [PMID 28877994]; SNW1 (IntAct) [PMID 28877994]; SNX9 (IntAct) [PMID 28877994]; SORBS1 (IntAct) [PMID 28877994]; SORBS2 (IntAct) [PMID 28877994]; SPINT1 (IntAct) [PMID 28877994]; SPPL2B (IntAct/BioGRID) [PMID 28514442, 33961781]; SPTAN1 (IntAct) [PMID 28877994].
CADM1 interacts with SPTBN1 (IntAct) [PMID 28877994]; SQSTM1 (IntAct) [PMID 28877994]; SRC (IntAct) [PMID 28877994]; SRRM2 (IntAct) [PMID 28877994]; SRRT (IntAct) [PMID 28877994]; SSR1 (IntAct) [PMID 28877994]; STOML2 (IntAct) [PMID 28877994]; STON2 (IntAct) [PMID 28877994]; TGOLN2 (BioGRID) [PMID 35696571]; TRIM67 (BioGRID) [PMID 36215168]; ZNF598 (BioGRID) [PMID 28685749]; ZRANB1 (BioGRID) [PMID 35944360].
CADM1 is in a complex with EPB41L3 (CORUM) [PMID 25780926]; MPP3 (CORUM) [PMID 25780926].